# GO0007346 regulation of mitotic cell cycle

Organism: Mus musculus
Source: miEAA, miRWalk GO mature

microRNAs (27):
mmu-miR-362-5p, mmu-miR-34a-5p, mmu-miR-190a-5p, mmu-miR-709, mmu-miR-7b-5p, mmu-miR-335-5p, mmu-miR-291a-3p, mmu-miR-324-3p, mmu-miR-15a-5p, mmu-miR-294-3p, mmu-miR-93-5p, mmu-miR-295-3p, mmu-let-7c-5p, mmu-miR-291b-3p, mmu-miR-451a, mmu-miR-449a-5p, mmu-miR-199a-5p, mmu-miR-758-3p, mmu-miR-195a-5p, mmu-miR-9-5p, mmu-miR-302d-3p, mmu-miR-181a-5p, mmu-miR-17-5p, mmu-miR-106b-5p, mmu-miR-19b-3p,
mmu-miR-425-5p, mmu-miR-301b-3p
